# UCK1

Organism: Homo sapiens
Source: miEAA, miRTarBase mature

microRNAs (23):
- hsa-miR-3195
- hsa-miR-6852-5p
- hsa-miR-342-5p
- hsa-miR-6791-5p
- hsa-miR-3125
- hsa-let-7b-5p
- hsa-miR-331-3p
- hsa-miR-6859-5p
- hsa-miR-7155-5p
- hsa-miR-4651
- hsa-miR-608
- hsa-miR-6812-5p
- hsa-miR-6819-5p
- hsa-miR-6737-5p
- hsa-miR-3916
- hsa-miR-4664-5p
- hsa-miR-326
- hsa-miR-8060
- hsa-miR-215-5p
- hsa-miR-6828-5p
- hsa-miR-4292
- hsa-miR-192-5p
- hsa-miR-6747-5p
